Organism: Mus musculus
Source: RegNetwork

Targets (14):
- Cdc23 (CDC23 cell division cycle 23)
- Anapc10 (anaphase promoting complex subunit 10)
- Anapc7 (anaphase promoting complex subunit 7)
- Anapc2 (anaphase promoting complex subunit 2)
- Anapc4 (anaphase promoting complex subunit 4)
- Anapc1 (anaphase promoting complex subunit 1)
- Espl1 (extra spindle pole bodies 1, separase)
- Cdc26 (cell division cycle 26)
- Cdc27 (cell division cycle 27)
- Cdc20 (cell division cycle 20)
- Cdc16 (CDC16 cell division cycle 16)
- Anapc13 (anaphase promoting complex subunit 13)
- Anapc5 (anaphase-promoting complex subunit 5)
- Anapc11 (anaphase promoting complex subunit 11)

Regulator: Pttg1 (pituitary tumor-transforming gene 1)
